Organism: Canis lupus familiaris
Source: Gene Ontology annotations
Aspect: molecular function
Evidence codes: IBA biological aspect of ancestor; IEA electronic annotation

Genes annotated directly (4):
- GFRA2 (GDNF family receptor alpha 2): enables, IEA
- GFRAL (GDNF family receptor alpha like): enables, IEA
- GFRA4 (GDNF family receptor alpha 4): enables, IBA; IEA
- GFRA1 (GDNF family receptor alpha 1): enables, IEA

GO term: glial cell-derived neurotrophic factor receptor activity
Combining with glial cell line-derived neurotrophic factor and transmitting the signal from one side of the membrane to the other to initiate a change in cell activity.
Identifier: GO:0016167
Synonyms: GDNF receptor activity; glial cell line-derived neurotrophic factor receptor activity
Parent terms: is a cytokine receptor activity
